Organism: Rattus norvegicus
Source: Reactome, Enrichment Map gene sets
Note: members projected from human orthologs

Genes (14):
- Abcc1 (ATP binding cassette subfamily C member 1)
- Amn (amnion associated transmembrane protein)
- Cblif (cobalamin binding intrinsic factor)
- Cd320 (CD320 molecule)
- Cubn (cubilin)
- Ldlrap1 (low density lipoprotein receptor adaptor protein 1)
- Lrp2 (LDL receptor related protein 2)
- Mmaa (metabolism of cobalamin associated A)
- Mmab (metabolism of cobalamin associated B)
- Mmachc (metabolism of cobalamin associated C)
- Mmadhc (metabolism of cobalamin associated D)
- Mmut (methylmalonyl-CoA mutase)
- Mtr (5-methyltetrahydrofolate-homocysteine methyltransferase)
- Tcn2 (transcobalamin 2)

Pathway: Cobalamin (Cbl, vitamin B12) transport and metabolism
Identifier: 10184753
